# sesquiterpenoid metabolic process

Organism: Rattus norvegicus
Source: Gene Ontology annotations
Aspect: biological process
Evidence codes: ISO sequence orthology

The chemical reactions and pathways involving sesquiterpenoid compounds, terpenoids with three isoprene units.

Genes annotated directly (1):
- Aldh3a2 (aldehyde dehydrogenase 3 family, member A2): involved in, ISO

Further genes annotated to more specific terms (3):
- Akr1b10 (aldo-keto reductase family 1 member B10)
- Akr1b15 (aldo-keto reductase family 1 member B15)
- Akr1c3 (aldo-keto reductase family 1, member C3)

Identifier: GO:0006714
Synonyms: sesquiterpenoid metabolism
Parent terms: is a terpenoid metabolic process
Child terms with annotated genes: sesquiterpenoid catabolic process (3); farnesol metabolic process (3)
